Organism: Rattus norvegicus
Source: Gene Ontology annotations
Aspect: biological process
Evidence codes: IEA electronic annotation; ISO sequence orthology

Genes annotated directly (1):
- Zfpm1 (zinc finger protein, multitype 1): involved in, IEA; ISO

GO term: negative regulation of mast cell differentiation
Any process that decreases the rate, frequency or extent of mast cell differentiation, the process in which a relatively unspecialized myeloid precursor cell acquires the specialized features of a mast cell. A mast cell is a cell that is found in almost all tissues containing numerous basophilic granules and capable of releasing large amounts of histamine and heparin upon activation.
Identifier: GO:0060377
Parent terms: is a negative regulation of myeloid leukocyte differentiation; is a regulation of mast cell differentiation
Regulates: negatively regulates mast cell differentiation
